Gene set: menses
Species: Homo sapiens
Database: Harmonizome dataset GeneRIF Biological Term Annotations
Set type: biological term
Association: gene-biological term associations from literature-supported statements describing functions of genes
Measurement: association by literature curation

Genes (7):
ADA, ADAR, AMH, CRP, IL1RN, STAR, VEGFA
